complex of collagen trimers
Macaca mulatta, Gene Ontology annotations

A complex of collagen trimers such as a fibril or collagen network.

Identifier: GO:0098644
Synonyms: Supramolecular aggregate of collagen; Supramolecular collagen assembly
Parent terms: is a supramolecular complex
Child terms with annotated genes: fibrillar collagen complex (11); complex of network-forming collagens (8); collagen beaded filament (6); FACIT collagen complex (9)
Aspect: cellular component
Evidence codes: IEA electronic annotation

Genes annotated directly (1):
- COL6A3 (collagen type VI alpha 3 chain): located in, IEA

Further genes annotated to more specific terms (33):
- COL4A6 (collagen type IV alpha 6 chain)
- COL5A2 (collagen type V alpha 2 chain)
- COL3A1 (collagen type III alpha 1 chain)
- COL4A1 (collagen type IV alpha 1 chain)
- COL6A2 (collagen type VI alpha 2 chain)
- COL1A2 (collagen type I alpha 2 chain)
- COL2A1 (collagen type II alpha 1 chain)
- COL4A4 (collagen type IV alpha 4 chain)
- COL20A1 (collagen type XX alpha 1 chain)
- COL12A1 (collagen type XII alpha 1 chain)
- COL8A1 (collagen type VIII alpha 1 chain)
- COL22A1 (collagen type XXII alpha 1 chain)
- COL14A1 (collagen type XIV alpha 1 chain)
- COL6A5 (collagen type VI alpha 5 chain)
- LUM (lumican)
- COL24A1 (collagen type XXIV alpha 1 chain)
- COL4A2 (collagen type IV alpha 2 chain)
- COL9A3 (collagen type IX alpha 3 chain)
- COL21A1 (collagen type XXI alpha 1 chain)
- COL5A1 (collagen type V alpha 1 chain)
- COL27A1 (collagen type XXVII alpha 1 chain)
- COL16A1 (collagen type XVI alpha 1 chain)
- COL11A1 (collagen type XI alpha 1 chain)
- COL10A1 (collagen type X alpha 1 chain)
- COL1A1 (collagen type I alpha 1 chain)
- COL4A3 (collagen type IV alpha 3 chain)
- COL9A2 (collagen type IX alpha 2 chain)
- COL4A5 (collagen type IV alpha 5 chain)
- COL6A6 (collagen type VI alpha 6 chain)
- COL9A1 (collagen type IX alpha 1 chain)
- COL5A3 (collagen type V alpha 3 chain)
- LOC693357 (collagen alpha-4(VI) chain-like)
- COL6A1 (collagen type VI alpha 1 chain)
